Organism: Canis lupus familiaris
Source: Gene Ontology annotations
Aspect: biological process
Evidence codes: IEA electronic annotation

Genes annotated directly (1):
- CD36 (CD36 molecule): involved in, IEA

Further genes annotated to more specific terms (1):
SLC5A8

GO term: short-chain fatty acid transport
The directed movement of short-chain fatty acids into, out of or within a cell, or between cells, by means of some agent such as a transporter or pore. A short-chain fatty acid has an aliphatic tail containing fewer than 6 carbons.
Identifier: GO:0015912
Parent terms: is a fatty acid transport
Child terms with annotated genes: short-chain fatty acid transmembrane transport (1)
